Relations of Homo sapiens UBE2G1 in curated interaction databases, through Pathway Commons

UBE2G1 interacts with AMFR (BioGRID) [PMID 12847084, 19560420, 19661182, 21209460, 22101235, 25451919 and 1 more]; APP (BioGRID) [PMID 21832049]; CBL (HPRD) [PMID 11032556]; CCK (IntAct) [PMID 32814053]; CRBN (BioGRID) [PMID 34489457]; CUL1 (IntAct) [PMID 22660580]; CUL9 (BioGRID) [PMID 25028717]; CYP3A4 (BioGRID) [PMID 25451919]; DIO2 (BioGRID) [PMID 12933904, 17452445]; ELAVL1 (BioGRID) [PMID 19322201]; FBXL19 (IntAct) [PMID 22660580]; FBXL2 (BioGRID) [PMID 26037928]; GNB2 (IntAct) [PMID 32814053]; HERC5 (BioGRID) [PMID 35671810]; HUWE1 (BioGRID) [PMID 22016339]; IL36G (BioGRID) [PMID 33961781]; ITCH (BioGRID) [PMID 16446428, 22826439]; LAMP2 (IntAct) [PMID 32814053]; MAP3K1 (BioGRID) [PMID 25260751]; MARCHF6 (BioGRID) [PMID 15673284]; NAXE (BioGRID) [PMID 26344197]; PRKN (IntAct/BioGRID/HPRD) [PMID 11439185, 15603737, 16096643, 16862145, 20940148, 33730565 and 1 more]; PRPF40A (IntAct) [PMID 32814053]; RBCK1 (IntAct/BioGRID) [PMID 19549727]; RBX1 (IntAct/BioGRID) [PMID 21068446, 22323446, 22660580, 23928698, 30042095, 31868589 and 2 more].
UBE2G1 interacts with RC3H1 (BioGRID) [PMID 26489670]; RDH5 (BioGRID) [PMID 26186194]; RNF11 (BioGRID) [PMID 28292929]; RNF144A (BioGRID) [PMID 33961781]; RPS27A (BioGRID) [PMID 35271311]; SH3GLB1 (IntAct) [PMID 32814053]; SKP1 (IntAct) [PMID 22660580]; SMURF1 (BioGRID) [PMID 20804422]; SMURF2 (BIND/BioGRID) [PMID 15761153]; SYVN1 (BioGRID) [PMID 14593114]; TPT1 (BioGRID) [PMID 28846114]; TRIM2 (BioGRID) [PMID 36481767]; TRIM25 (BioGRID) [PMID 29117863]; TRIM63 (BioGRID) [PMID 33106653]; UBA1 (IntAct/BioGRID) [PMID 17597759, 22660580, 25260751, 30097011, 30279270]; UBA52 (BioGRID) [PMID 35271311]; UBB (BioGRID) [PMID 35271311]; UBC (BioGRID) [PMID 27182664, 34642328, 35271311]; UBE2D1 (IntAct) [PMID 22660580]; UBE2E1 (HPRD) [PMID 8393731]; UBE2N (IntAct) [PMID 25260751]; UBE2V1 (IntAct) [PMID 25260751]; UBE3A (HPRD) [PMID 10558980]; UNK (BioGRID) [PMID 25737280]; USP8 (BioGRID) [PMID 22939629].
UBE2G1 interacts with WWP2 (BioGRID) [PMID 22939629].